Organism: Homo sapiens
Source: Harmonizome dataset GeneRIF Biological Term Annotations
Set type: biological term
Association: gene-biological term associations from literature-supported statements describing functions of genes
Measurement: association by literature curation

Genes (166):
ADAR, AGT, AHSG, AIM2, AIRE, APOBEC3G, AR, ATF3, BCL2, BCL2L11, BIRC2, BIRC3, BST2, CBLB, CCL5, CD274, CDKN1A, COPS5, CRP, CSNK1A1, CXCL10, CXCL12, CYBB, DAPK1, DDX3X,
DDX42, DHX58, EGR3, EIF2A, EIF2AK2, EIF4EBP1, ELOC, FKBP5, FOXO1, GMFB, GZMB, H3-4, HLA-DRB1, IFI16, IFIH1, IFIT1, IFIT2, IFN1@, IFNA1, IFNA2, IFNA4, IFNAR1, IFNAR2, IFNB1, IFNG,
IFNGR1, IFNK, IFNL1, IFNL2, IFNL3, IFNW1, IKBKE, IKBKG, IL10, IL1B, IL27, IL4, IL6, IRF1, IRF2, IRF3, IRF5, IRF7, IRF9, ITGA5, ITGB3, JAK1, JAK2, KPNA1, MAP2K1,
MAP3K5, MAPK14, MAPK3, MAPK8, MAVS, MFN1, MIR122, MIR17, MMP1, MMP2, MMP9, MSR1, MTOR, MX1, MX2, NAB1, NFKB1, NLRC5, NOS1, OSM, OTUB1, OTUB2, PACSIN1, PIK3R1, PIKFYVE,
PLK1, PLSCR1, PMAIP1, PPARD, PPIA, PRAME, PRF1, PRSS3, PTPN2, RELA, RIGI, RIPK1, RNASEL, RNF125, RNF20, SCRIB, SIGLEC1, SKP2, SLPI, SMARCA4, SMURF2, SOCS1, SOCS3, SP1, SP100,
SP3, SPINK1, SSB, STAT1, STAT2, STAT3, STING1, TBK1, TERT, TFG, TGFB1, TICAM1, TICAM2, TLR3, TLR4, TLR7, TLR9, TNF, TNFSF10, TNFSF13B, TNK2, TP53, TRAF2, TRAF3, TRAF6,
TREX1, TRIM21, TRIM22, TRIM25, TRIM5, TRIM68, TSC1, TSC2, TYK2, USP13, USP17L9P, USP18, VCAM1, VEGFA, XAF1, XRCC6

Gene set: ifn
